Therapeutic Target Database, clinical trial target

Drugs by highest clinical status
Phase 1: OBT076

Function: Acts as an endocytic receptor to direct captured antigens from the extracellular space to a specialized antigen- processing compartment. Causes reduced proliferation of B-lymphocytes.
Class: C-type lectin
Synonyms: gp200MR6; Ly75; DEC205; Ctype lectin domain family 13 member B; CD205
Gene: LY75
Target: Lymphocyte antigen 75 (LY75)
